microRNA set: AC005682.5
Species: Homo sapiens
Database: miEAA, NPInter precursor

microRNAs (1):
hsa-mir-196a-2
